NCIH661
Homo sapiens, Harmonizome dataset Achilles Cell Line Gene Essentiality Profiles

Set type: cell line
Association: gene-cell line associations by sensitivity of cell line to gene knockdown
Measurement: relative cell proliferation

Increased fitness (151):
EBF2, DAG1, MON1B, INTS12, LOC729739, ROGDI, TRPC4, ERCC6L, API5, KLF6, RGS9, CHST12, PAF1, FGF8, PRODH, LRFN1, YES1, DELEC1, RALBP1, METRN, KRT4, XYLT2, PLEKHG3, LRCH4, ZFP36L2,
OLIG3, ACP7, LPCAT2, ZFP91-CNTF, ATP1A3, PSAP, BCL2L1, DCHS1, PGM3, RAP1GDS1, MYH9, RWDD2A, DIO2, ZNF239, FOXK2, RASAL1, KIR3DL3, TSSK3, RAP2A, CASP5, KLK15, FAF1, SEMA6A, PCDHGA11, HABP2,
CITED2, HSD17B14, PGRMC2, FGD4, PTGR1, BTK, ERCC8, TFAP2A, WDR44, SLC26A3, ANXA4, RABIF, ACVR2B, TMEFF2, PPP1R14C, TCN2, TBC1D9B, GRK5, SAFB, KIR2DS1, CNTF, CALML5, ACOT2, FOXA1, SLC25A18,
TRIP10, ELAC1, IL9R, SNW1, DEGS2, SRSF4, CEBPZ, DCLRE1B, PCDHGC3, SYT11, PTDSS1, NR1H2, MNAT1, PPFIBP1, PRDM11, RNF34, ATP5MC3, PSEN2, OTUD7B, KIR3DS1, CDC34, MEST, AP3S2, TRIM68, SMU1,
NCOA2, RNF183, TRAIP, SAR1B, POU3F4, ATP1A4, AGPAT2, GBX2, AIRE, TLR4, OTX2, KRT8, SOX4, AK8, MXD3, RYR2, NDUFC2-KCTD14, TENT4A, CYP2W1, MTHFD2, TPSG1, CEBPD, PPP2R3B, ATPAF2, NACA2,
KDR, CSNK1G3, ARHGAP35, AKR1B1, APBB3, GPR142, TRIP11, SLC22A7, IL6R, ACOX1, TUBD1, GOT2, EBAG9, NDUFA1, SPHK1, PCDHA6, S1PR3, CACNA2D3, OR10A5, RYBP, GATAD2A, MKRN1, SLC39A7, ZNF579, PGM5,
APPBP2

Decreased fitness (197):
RHOQ, DNM1L, PMPCA, PRDX1, SLC26A1, CBR1, MBIP, SNAPC3, LOC100653162, TBX4, ZC3HC1, APOBEC3H, UBA2, SFTPB, EIF5B, DHFR, ATP5PD, CPSF2, NEUROG2, NEK5, CLDN8, GNS, R3HDM2, U2AF2, BTF3P11,
CIITA, OR2J2, URM1, ATP5F1A, GLIS1, PIGR, OAZ1, NSRP1, CHD1, EGR2, KRTAP10-5, NEFL, TPO, TUBA1A, PSMB2, SMAD5, MAP3K11, HSF1, SLC2A4, PLPPR2, C1QBP, ARG1, IMP4, TGFB1, CABP4,
MRPL38, YME1L1, TRAT1, C14orf39, NANP, AOC3, ILF2, EIF2B5, PRICKLE1, MYLIP, TAS2R1, SGK1, HOXD13, CD4, PPP1R3A, PAPPA2, MAPKAPK5, ANAPC16, HSD17B10, RPS14, DARS1, CAP2, ADAM23, PLD6, NLN,
RASSF2, UQCRQ, AFG3L2, UQCRC1, KCTD6, POLR2H, INTS4, ZFP62, KLK4, RCSD1, SHC1, XYLB, ALDH9A1, ZSCAN4, SDHD, ATP5F1C, KLK11, IL2RB, IL17RB, ARHGEF3, SSTR2, SIX6, TXN, RPL7, PLIN3,
GJA5, CREG1, MAN2B1, RFC4, LAMP2, ABHD14A, DYNC1H1, RUVBL2, ACR, PRF1, GDF2, U2AF1, ATP5F1D, PHB2, SLC39A5, RAN, RASA1, STAMBPL1, FGF17, BCL2, USP2, PSMA3, FASN, CLASP2, TARBP1,
WARS1, TP53BP1, TXNL4A, NUP107, SGCE, EPHA6, NFYB, SRRM2, RAPH1, BBS4, DPP4, NR3C1, MSH2, DNAJB11, PPP2CA, GALK2, SV2B, PSMA1, GRAP, NUCLEOLIN, RAB7A, INTS4P1, AANAT, CD59, ADAM28,
OXCT2, EIF3H, CNDP2, RPS6KA4, NUP214, PVR, INTS4P2, DDX18, ANPEP, NT5C2, SP3, HSD17B12, CNGB3, VHL, NDUFS7, TRPV2, BMP8A, COX4I1, BEGAIN, SFPQ, BTF3L4, PSMD7, CHD8, STK38L, RARS1,
SF3B4, SRP19, KARS1, CYBA, EIF5AL1, PKD2L2, DNTT, SNRPF, SP8, KAT7, TIGD6, SIRT3, CHEK2P2, TBP, CX3CL1, PRDM16, DKK3, LRPPRC, DDX47, SDR16C5, PRMT1, NEB
